Organism: Nakaseomyces glabratus CBS 138
Source: Candida Genome Database phenotype annotations

Genes whose perturbation gives this phenotype (3):
- PGS1 (CDP-diacylglycerol--glycerol-3-phosphate 3-phosphatidyltransferase): null, haploid, classical genetics PMID:18343926
- IPI1 (Ipi1p): gain of function, haploid, classical genetics PMID:39863615
- PDR13: null, haploid, classical genetics PMID:39863615

Phenotype: resistance to chemicals: increased (voriconazole)
Parent terms: is a resistance to chemicals: increased
